Organism: Homo sapiens
Source: Enrichr library DepMap CRISPR GeneDependency CellLines 2023
Set type: genes whose CRISPR knockout reduces the fitness of a cancer cell line
Resource: https://depmap.org/

Genes (432):
POM121, PGP, FBLIM1, PXN, UGP2, COA6, CSH2, MRPL58, MRPS18C, HEXIM1, CHTF18, HIGD2A, C1QBP, PNISR, DNLZ, GPX8, NDUFA2, MRPL16, MRPL48, MCAT, UQCC1, COA3, MIPEP, SLC3A2, GCN1,
ARHGAP11A, KRTAP5-3, COX6C, AMY2A, FAM222B, RSRC2, EHMT2, CAND1, TMX2, LMNB1, IPPK, HUS1, ZFP36L1, CLCC1, LST1, ATAD5, MTHFD1, COX11, POLQ, DHODH, NISCH, HOXD11, SSBP1, UMPS, UBR5,
TRMT6, PEX1, PGM3, KDSR, SLC7A5, KIF18B, AQP7, COA5, YEATS2, ZNF143, C1D, NFRKB, TMCO6, CXXC1, STRIP1, SCRT1, DPY19L2, GGCX, ZNF593, MRPL23, ARHGAP27, BCS1L, NAA35, CYFIP1, ZC3H13,
MRPL18, LLPH, NFU1, SLC39A10, SINHCAF, LIN9, PPCS, SDHAF2, MRPL46, NDE1, COX6B1, AURKAIP1, H3-3B, CLUH, SMARCA2, PPP1CC, LIAS, MRPS30, ATIC, PHF12, RSAD1, RPRD1B, CCDC137, PFAS, MRE11,
PRDX1, UFL1, UCHL5, USP17L10, PSTK, PDSS1, AMBRA1, GRSF1, E2F3, DHX30, RNF7, DCUN1D5, COX14, MRPL40, NDUFS7, FANCM, LCMT1, IL9R, UQCR10, INTS14, CCDC12, LSM14A, DLST, GART, SETD2,
KLF10, KDM8, MRPS27, EXOC2, SLC25A19, CARS2, FARS2, SCNM1, NDUFS1, LARS2, TRMT10C, EEFSEC, RBFA, FAF2, INTS15, ORC3, MRPS28, MRPS2, SREK1, TAF13, XPR1, MRPS15, NFE2L3, SMIM7, EFR3A,
PIK3R4, DPH6, SLC25A38, SLC38A2, REV3L, INTS10, CMIP, H2BC3, HSD17B10, DCUN1D1, UNC50, ABHD17A, NDUFB8, KRAS, RPIA, BIRC6, MT1G, ATMIN, DRAP1, COQ2, H2AC25, EPOP, MRPS26, METTL15, HEMK2,
SAMHD1, SPAG5, FANCI, ASPM, ASF1A, SLX9, ATP5ME, WNT9B, KIF14, PTK2, DIPK1A, TAFAZZIN, TRNAU1AP, EDC4, MRPS7, HNRNPA1, UXS1, BRAT1, ATP6V0E1, TRUB2, MRPL28, MRPS33, CHTF8, CTDNEP1, NSMCE4A,
PALB2, NDUFB11, NDUFB4, SLF1, RAF1, MRPL14, UBE2R2, EXOC7, GOLGA8R, TAF1D, NDUFA8, MRPS31, OR1D5, CDC25B, LAGE3, SENP8, NDUFB2, NFE2L2, PDS5A, DDX28, QRSL1, ENO1, NOA1, ISCA1, ZNHIT1,
ATP1B3, CAD, CDS2, ASCC3, PRORP, MRPL54, C1QTNF1, FPGS, MRPS35, UQCC2, PPME1, UQCC3, UQCRB, ARMC10, DHRS13, SDHA, UBE2V1, CCDC6, SLC33A1, WWTR1, NDUFA6, YWHAG, MYL6, PRDM10, SMARCAL1,
NUP35, GET1, SEPSECS, MRPL50, PPA2, NDUFV1, NDUFC1, PRRC2C, DICER1, RMND1, RCC1L, MRPS25, ACSL3, MT1X, TSFM, DHX35, MRPS9, TEFM, OR4C46, SOCS3, SLC25A41, CARM1, RRAGA, RNASEH2C, TFB1M,
PRRC2A, ADRM1, PRPF39, TMEM167A, HIF1AN, PPP2R5C, ADAM11, MRPS6, UFM1, CASTOR2, CDC25A, TUFM, STIP1, UBE2F, RIF1, WDR73, MRPS18B, MED10, RICTOR, CASC3, ZFP91, VEZT, RARS2, MRPL12, COX10,
CDK6, NCKAP1, MRPL19, COX15, TKT, COG6, CAMLG, NSMCE2, MRPL24, ITGB5, METTL17, ARMC5, MSL1, HSF1, MIX23, SLC30A9, HNRNPA2B1, SGCE, DCTN1, UBA6, ESCO2, ATF7, TPRKB, IMPDH2, VPS16,
NAMPT, MZT2A, AASDHPPT, RNF168, EXOC8, GUCA2A, TIMMDC1, UBA5, CEP85, C18ORF21, MRPL20, HAPSTR1, TMEM270, RBM10, NDUFA10, HARS2, CFDP1, MRPL11, ATP5MG, RRAGC, UFC1, RBM12, HSP90AA1, LAMTOR4, FLII,
MRPL17, WAPL, GCSH, DLD, SSBP3, AARS2, SLC25A5, CEP55, PTCD1, MFF, COX4I1, SVBP, OR1E2, UTP14A, BRCA1, MCMBP, NDUFS2, ACTR5, COASY, TRIM46, SLC35A1, GOT2, CUL5, LIPT1, PTTG1,
SEPHS2, DNAJC2, PCYT2, ALX3, MRPL47, UBE2S, TWNK, IER3, PITRM1, CCDC43, IBA57, NDUFAF3, AGAP9, ERAL1, CWC25, BAP1, LEMD2, FDX1, IDH3A, COA7, PMVK, TM2D2, POLE4, MRPL22, NDUFA13,
CYC1, HECTD1, RPP25L, GFM1, TAF11, RFK, ARIH2, STARD7, SNRNP48, UQCRQ, BTAF1, ITGAV, SDHB, PNPLA7, LRRC37B, MTIF2, UBIAD1, GLRX5, ENDOG, MRPL52, DARS2, ADSS2, THOC6, SLC25A26, NSRP1,
NMNAT1, GLS, ELOF1, ABHD11, H3C4, FOSL1, ATXN10

Gene set: NCI-H157-DM
